GO term: chitin binding
Species: Macaca mulatta
Database: Gene Ontology annotations
Description: Binding to chitin, a linear polysaccharide consisting of beta-(1->4)-linked N-acetyl-D-glucosamine residues.
Identifier: GO:0008061
Parent terms: is a carbohydrate derivative binding
Aspect: molecular function
Evidence codes: IEA electronic annotation; ISS sequence or structural similarity

Genes annotated directly (1):
- CHI3L1 (chitinase 3 like 1): enables, IEA; ISS

Genes annotated directly: enables, IEA (8):
CHI3L2, CHIA, CHID1, CHIT1, CTBS, FIBCD1, LOC703284, OVGP1
